Organism: Drosophila melanogaster
Source: FlyEnrichr library GO Biological Process GeneRIF Predicted zscore
Set type: genes predicted for the term from their co-expression with genes already linked to it

Genes (37):
ago asp Bap170 Cenp-C CoRest CycE dup dx elg1 feo Grip71 gwl lin mbt Mcm2 mod(mdg4) msl-1 Mgtor mus101 nito Nup153 Nup358 Pcl polo polybromo
Ranbp21 Rbf rig Rox8 Sas-4 spd-2 srl Top1 TppII Tudor-SN woc yem

Gene list: nuclear mRNA surveillance (GO:0071028)
